# ZNF598 (zinc finger protein 598, E3 ubiquitin ligase)

Organism: Homo sapiens
Source: ChEA3 tissue library, innate immunity
Content: genes co-expressed with the factor in samples of this tissue

Co-expressed genes (300):
ATAD3B, ZNF787, NFKBIB, REXO1, ARHGDIA, R3HDM4, MED15, CHMP4B, SCAF1, EMD, PUS1, SPHK1, ADRM1, TNIP2, HGS, TMEM259, DUS1L, EFHD2, PRCC, BOP1, FIZ1, CDK9, METTL1, ZNF513, PRR22,
FBXL6, MAFK, E4F1, SMG9, BCL3, AP5Z1, PHRF1, CTU1, MMP24OS, OGFR, NFKB2, SLCO4A1, ELL, YBX3, UBE2J2, PPAN, SLC52A2, VAV1, FPGS, MOB2, CTDP1, YRDC, TPRA1, ARL8A, SLC43A3,
METRNL, PES1, RELB, CEBPB, ALYREF, EMP3, ZGPAT, CAPN15, MRPS2, EHD1, SBNO2, TTC4, HSF1, ANKLE2, TJAP1, TNFRSF1B, IKBKG, ORAI1, GMEB2, DOHH, SDF4, RNF126, ATG4D, PIM3, KCNN4,
PPRC1, NINJ1, TICAM1, DVL1, MICALL1, LMF2, NOC4L, MLLT1, SLC2A6, ANAPC2, NFKBIE, HLX, UBE2S, ELMO3, RP1-228P16.1, DTX2, SIRT6, ZNF784, MSC, ZFYVE28, RRP1, SAP30BP, SMS, EPOP, TLNRD1,
TRIP10, STX5, HDAC10, JMJD8, ZNF579, GTPBP6, PPP1R12C, TNIP1, CCDC9, STX4, LIN37, ADORA2A, CLASRP, CPTP, SPATA2, CACTIN, SLC66A2, RHBDD3, PPP1R35, ZBTB17, CH507-9B2.9, RAB35, EIF1, AC110615.1, PPP2R2D,
GPAT4, GGN, EML3, ATAD3A, ARAF, RILP, IRF2BP1, PRR5, INF2, MMP19, TMEM115, ZBTB45, SLC39A13, FAM186B, FOSL1, MCRIP2, ICAM1, ARMC5, NCS1, ARFGAP1, MRGBP, MLLT6, MAP2K3, AGAP6, SCN1B,
MICALL2, RRP36, SGTA, C1orf159, CRLF1, DPP7, PSMC1, RALY, IER3, BAG1, PDSS1, ST3GAL4, RP11-465B22.3, IL4R, GFER, PPP4C, DHX34, FO538757.1, SMIM3, PDRG1, TOM1, KLF16, IRAK1, ZNF865, GPATCH3,
BATF, MAP2K2, WTAP, RELA, PRR14, PPIF, RP11-274B21.3, SELENOO, PTRH2, MAPKAPK2, E2F4, NANS, SRC, HPS6, EIF2B5, ADAP1, POMZP3, NAA60, MPDU1, RP11-2C24.9, TEPSIN, BCL7B, RP11-134F2.8, UBALD2, AMPD3,
UBE2M, TNFRSF4, SERTAD1, DGAT1, INO80B-WBP1, CHST7, WIZ, WASHC1, C1orf122, ZNF282, MEPCE, TMEM214, ADA, TRMT61A, URM1, RPUSD1, CANT1, C2orf76, YJU2, SF3A2, LENG1, RHOC, CCDC124, TJP2, GCKR,
AIFM2, OTUD5, TAF1C, PNP, C18ORF21, ELL2, EIF3B, DOT1L, IDUA, FKRP, MSANTD3, MOB3C, ZNF202, BYSL, MBD3, RP11-574K11.31, TRIM11, RANBP3, MAP3K11, PHLDA2, WI2-1896O14.1, C11orf68, SART1, XAB2, THOC6,
NAPA, SNF8, ATXN7L2, ARL8B, ATF5, CHERP, TIMM9, MAD2L1BP, ARID5A, RBM42, PBDC1, CDK16, UBALD1, AC006011.4, DESI1, GNA15, CCL3, ZNF580, SPINDOC, GSK3A, CFAP410, CAPNS1, FLVCR2, GNPTG, CLUH,
FBRS, AC010980.2, PARVB, C8orf76, KEAP1, PLEKHM2, ARHGEF10L, SPNS1, TMUB1, DNASE1L2, CCDC137, SLC2A4RG, PLEKHO1, WASH3P, SMOX, CDC37, DAZAP1, RP4-583P15.15, ADAT3, SEMA6B, TELO2, STAT5A, CC2D1B, LAMB3, DDX54
